# DCP1A

Organism: Homo sapiens
Source: Harmonizome dataset NURSA Protein-Protein Interactions
Set type: interacting protein
Association: protein-protein associations by co-occurrence of proteins in complexes recovered using IP-MS
Measurement: protein complex by immuno-precipitation followed by mass spectrometry

decapping mRNA 1A. Decapping is a key step in general and regulated mRNA decay. The protein encoded by this gene is a decapping enzyme. This protein and another decapping enzyme form a decapping complex, which interacts with the nonsense-mediated decay factor hUpf1 and may be recruited to mRNAs containing premature termination codons. This protein also participates in the TGF-beta signaling pathway. Alternative splicing of this gene results in multiple transcript variants. [provided by RefSeq, Feb 2014] (NCBI Entrez Gene Database, 55802)

Genes (7):
EDC4 EDC3 KMT2A MEN1 RBBP5 LAMA2 ASH2L

Link: http://www.ncbi.nlm.nih.gov/gene/55802
